esflurbiprofen
Homo sapiens, Probes & Drugs

Targets (8):
- APH1A (aph-1A gamma-secretase subunit): inhibitor
- PTGS2 (prostaglandin-endoperoxide synthase 2): inhibitor; biochemical pActivity 6.04
- NCSTN (nicastrin): inhibitor
- APH1B (aph-1B gamma-secretase subunit): inhibitor
- PTGS1 (prostaglandin-endoperoxide synthase 1): inhibitor; biochemical pActivity 5.7
- PSEN2 (presenilin 2): inhibitor
- PSENEN (presenilin enhancer, gamma-secretase subunit): inhibitor
- PSEN1 (presenilin 1): inhibitor
